GO term: 11-beta-hydroxysteroid dehydrogenase (NADP+) activity
Species: Bos taurus
Database: Gene Ontology annotations
Description: Catalysis of the reaction: an 11-beta-hydroxysteroid + NADP+ = an 11-oxosteroid + NADPH + H+.
Identifier: GO:0070524
Parent terms: is a steroid dehydrogenase activity, acting on the CH-OH group of donors, NAD or NADP as acceptor
Child terms with annotated genes: cortisol dehydrogenase (NADP+) activity (1)
Aspect: molecular function
Evidence codes: IBA biological aspect of ancestor; IEA electronic annotation

Genes annotated directly (1):
- HSD11B1 (hydroxysteroid 11-beta dehydrogenase 1): enables, IEA; IBA

Further genes annotated to more specific terms (1):
HSD11B1L
